Disease: Hereditary pancreatitis
Species: Homo sapiens
Database: DisGeNET, all sources
UMLS: C0238339
Class: Disease or Syndrome

Score 0.3 or more (7):
- PRSS1 (serine protease 1)
- SPINK1 (serine peptidase inhibitor Kazal type 1)
- CTRC (chymotrypsin C)
- CFTR (CF transmembrane conductance regulator)
- PRSS2 (serine protease 2)
- CPA1 (carboxypeptidase A1)
- CASR (calcium sensing receptor)

Score below 0.1, mostly text-mined (151):
HP, STAT6, OR10A4, NAB2, MSR1, ELAC2, KLK3, GAST, NGFR, RNASEL, TP53, PCAP, CBX4, BRCA2, CDKN2A, CRP, CTSB, IL10, MT-CO2, PIK3CA, PIK3CB, PIK3CD, PIK3CG, PLAG1, PROS1,
PRSS3, TNF, LGR5, NPEPPS, CD274, PSAT1, ABL2, ABO, APC, BIRC2, APP, RERE, CCND1, BCL2, BDNF, BGN, BRAF, CALM1, CALM2, CALM3, CCKBR, KRIT1, CD40, CDH1, CDK2,
CDKN1B, CDKN1C, CP, CPB2, CLDN7, CYP1B1, CYP17A1, DSPP, EEF1B2P2, EPHB4, ERBB2, ERCC1, F13A1, FAP, FCGR2B, FOXD1, GCG, GDNF, GLP1R, GPI, GPT, GSTM1, GSTM3, GSTT1, HDAC1,
HDGF, HIF1A, HLA-DQA1, HLA-DQB1, IL1A, IL1B, IL4, CXCL8, IRF1, KRT19, LCN2, EPCAM, MAP2, MBL2, MGMT, MGST1, CD99, MIF, MLH1, MMP9, MPO, MUC1, MUC5AC, MUC6, NGF,
NOTCH1, PCNA, PDCD1, PECAM1, PGR, SERPINA1, MAPK3, PTGS2, S100A8, S100A9, SOX9, SRD5A2, SYP, TGFB1, TLR4, TSC2, UBB, VEGFA, CLDN1, ADIPOQ, HPCX, HDAC9, MAGEC1, HDAC6, DLC1,
HOXB13, NCOA2, LZTS1, CELA3B, HEY1, AMACR, BHLHE22, MBL3P, FOXP3, DLL4, PGPEP1, PINX1, SPHK2, SMURF1, EHMT1, CAMKMT, APOL3, CRISPLD2, PANX3, PRSS58, MIR204, HPC3, ZGLP1, MIR4270, MTCO2P12,
H3P10
